microRNA set: Ccnd2
Species: Mus musculus
Database: miEAA, miRTarBase mature

microRNAs (9):
- mmu-miR-124-3p
- mmu-miR-497a-5p
- mmu-miR-133a-3p
- mmu-miR-540-3p
- mmu-miR-145a-5p
- mmu-miR-195a-5p
- mmu-miR-503-5p
- mmu-miR-5110
- mmu-miR-5113
